Organism: Mus musculus
Source: Alliance of Genome Resources disease annotations
Evidence codes: IEA electronic annotation; TAS traceable author statement

Associated genes (28):
- Brca2 (breast cancer 2, early onset): implicated via orthology, IEA based on BRCA2 (Hsa)
- Brip1 (BRCA1 interacting protein C-terminal helicase 1): implicated via orthology, IEA based on dog-1 (Cel)
- Dhx58 (DExH-box helicase 58): implicated via orthology, IEA based on MPH1 (Sce)
- Ercc4 (excision repair cross-complementing rodent repair deficiency, complementation group 4): implicated via orthology, IEA based on RAD1 (Sce), xpf-1 (Cel)
- Faap100: implicated via orthology, IEA based on FAAP100 (Hsa)
- Fan1 (FANCD2/FANCI-associated nuclease 1): implicated via orthology, IEA based on fan-1 (Cel)
- Fanca: implicated via orthology, IEA based on FANCA (Hsa), fanca (Dre); IEA based on FANCA (Hsa)
- Fancc: implicated via orthology, IEA based on FANCC (Hsa)
- Fancd2: implicated via orthology, IEA based on FANCD2 (Hsa), Fancd2 (Dme), fcd-2 (Cel)
- Fancg: implicated via orthology, IEA based on FANCG (Hsa)
- Fanci: implicated via orthology, IEA based on FANCI (Hsa)
- Fancl: implicated, TAS (Fancl<em1Anjde>) PMID:41259745 | implicated via orthology, IEA based on Fancl (Dme)
- Fancm: implicated via orthology, IEA based on MPH1 (Sce)
- Flt3l (FMS-like tyrosine kinase 3 ligand): marker via orthology, IEA based on FLT3LG (Hsa)
- Gstm1 (glutathione S-transferase, mu 1): implicated via orthology, IEA based on GSTM1 (Hsa)
- Gstm2 (glutathione S-transferase, mu 2): implicated via orthology, IEA based on GSTM1 (Hsa)
- Gstm3 (glutathione S-transferase, mu 3): implicated via orthology, IEA based on GSTM1 (Hsa)
- Gstm6 (glutathione S-transferase, mu 6): implicated via orthology, IEA based on GSTM1 (Hsa)
- Gstt1 (glutathione S-transferase, theta 1): implicated via orthology, IEA based on GSTT1 (Hsa)
- Ifih1 (interferon induced with helicase C domain 1): implicated via orthology, IEA based on MPH1 (Sce)
- Ifng (interferon gamma): marker via orthology, IEA based on IFNG (Hsa)
- Il10 (interleukin 10): marker via orthology, IEA based on IL10 (Hsa)
- Prf1 (perforin 1 (pore forming protein)): marker via orthology, IEA based on PRF1 (Hsa)
- Rad51 (RAD51 recombinase): implicated via orthology, IEA based on rad51 (Dre)
- Rad51c (RAD51 paralog C): implicated via orthology, IEA based on rad51c (Dre)
- Rigi (RNA sensor RIG-I): implicated via orthology, IEA based on MPH1 (Sce)
- Tnf (tumor necrosis factor): marker via orthology, IEA based on TNF (Hsa)
- Usp1 (ubiquitin specific peptidase 1): implicated, TAS (Usp1<tm1.1Ada>) PMID:19217432

Further genes annotated to more specific terms (10):
- Fancf
- Brca1 (breast cancer 1, early onset)
- Slx4 (SLX4 structure-specific endonuclease subunit)
- Palb2 (partner and localizer of BRCA2)
- Rfwd3 (ring finger and WD repeat domain 3)
- Xrcc2 (X-ray repair complementing 2)
- Ube2t (ubiquitin-conjugating enzyme E2T)
- Fance
- Mad2l2 (MAD2 mitotic arrest deficient-like 2)
- Fancb

Disease: Fanconi anemia
A congenital hypoplastic anemia characterized by progressive pancytopenia with bone marrow failure, variable congenital malformations and predisposition to develop hematological or solid tumors. It is a result of a genetic defect in a cluster of proteins responsible for DNA repair.
Identifier: DOID:13636
Synonyms: Fanconi's anaemia; Fanconi's anemia; Fanconi anaemia; Fanconi anemias; Fanconi hypoplastic anemia; Fanconi pancytopenia
Parent terms: is a congenital hypoplastic anemia; is a DNA Repair-Deficiency Disorders
Child terms with annotated genes: Fanconi anemia complementation group W (1); Fanconi anemia complementation group S (1); Fanconi anemia complementation group V (1); Fanconi anemia complementation group T (1); Fanconi anemia complementation group L (1); Fanconi anemia complementation group D2 (1); Fanconi anemia complementation group E (1); Fanconi anemia complementation group U (1); Fanconi anemia complementation group G (1); Fanconi anemia complementation group C (1); Fanconi anemia complementation group F (1); Fanconi anemia complementation group D1 (1); Fanconi anemia complementation group R (1); Fanconi anemia complementation group I (1); Fanconi anemia complementation group P (1); Fanconi anemia complementation group Q (1); Fanconi anemia complementation group N (1); Fanconi anemia complementation group A (1); Fanconi anemia complementation group O (1); Fanconi anemia complementation group J (1); Fanconi anemia complementation group B (1)
